# protein demethylase activity

Organism: Bos taurus
Source: Gene Ontology annotations
Aspect: molecular function
Evidence codes: IBA biological aspect of ancestor; IEA electronic annotation; ISS sequence or structural similarity

Catalysis of the removal of a methyl group from a protein.

Genes annotated directly (4):
- JMJD1C (jumonji domain containing 1C): enables, IEA
- KDM1A (lysine demethylase 1A): enables, IEA
- RIOX1 (ribosomal oxygenase 1): enables, ISS; IEA
- RSBN1L (round spermatid basic protein 1 like): enables, IBA

Further genes annotated to more specific terms (25):
- HR (HR lysine demethylase and nuclear receptor corepressor)
- JMJD6 (jumonji domain containing 6, arginine demethylase and lysine hydroxylase)
- KDM1B (lysine demethylase 1B)
- KDM2A (lysine demethylase 2A)
- KDM2B (lysine demethylase 2B)
- KDM3A (lysine demethylase 3A)
- KDM3B (lysine demethylase 3B)
- KDM4A (lysine demethylase 4A)
- KDM4B (lysine demethylase 4B)
- KDM4C (lysine demethylase 4C)
- KDM5A (lysine demethylase 5A)
- KDM5B (lysine demethylase 5B)
- KDM5C (lysine demethylase 5C)
- KDM6A (lysine demethylase 6A)
- KDM6B (lysine demethylase 6B)
- KDM7A (lysine demethylase 7A)
- KDM8 (lysine demethylase 8)
- LOC132344466 (lysine-specific demethylase 6A)
- LOC524768 (lysine-specific demethylase 4D)
- PHF2 (PHD finger protein 2)
- PHF8 (PHD finger protein 8)
- RAD23A (RAD23 homolog A, nucleotide excision repair protein)
- RAD23B (RAD23 homolog B, nucleotide excision repair protein)
- RIOX2 (ribosomal oxygenase 2)
- RSBN1 (round spermatid basic protein 1)

Identifier: GO:0140457
Parent terms: is a demethylase activity; is a catalytic activity, acting on a protein
Child terms with annotated genes: histone demethylase activity (28)
